Chronic Obstructive Pulmonary Disease
Homo sapiens, Enrichr library GeDiPNet 2023

Set type: genes associated with a disease
Resource: http://gedipnet.bicnirrh.res.in/

Genes (261):
ABLIM2, ABTB3, ADAM19, ADAMTSL3, ADCY5, ADGRG6, ADGRV1, AGER, AMD1P3, AMZ1, ANXA11, ANXA5, ARHGAP42, ARHGEF38, ARMC2, ARVCF, ASTN2, ATP2C2, ATXN7L1, BCAS3, BMP8A, BNC2, BTBD1, BTBD9, BTC,
C1GALT1, C1orf185, CARINH, CASC15, CASZ1, CCDC69, CCDC91, CCL28, CD8A, CD96, CDC123, CDH11, CDH13, CDRT15P1, CDYL, CEP70, CFAP221, CFDP1, CFH, CFTR, CHRM3, CHRM3-AS2, CHRNA3, CHRNA5, CHRNB4,
CNTN4, COMT, COX10-DT, CRACR2B, CSE1L, CSMD1, CTLA4, CXCL1, CXCL2, CXCL8, CYBA, CYBB, CYBC1, CYP1A1, CYP1A2, CYS1, DELEC1, DENND2D, DIRC3, DLG2, DMWD, DNAAF4, DNAH5, DOCK1, DPP6,
DSP, EEFSEC, EFCAB5, ELN, EML4, EPHX1, FAM13A, FAM227B, FBXL7, FGD6, FGL1, FOXO3, FTO, GAB2, GALNT13, GDAP1, GLA, GLIS3, GM2A, GP1BB, GRIK4, GSTCD, GTF2I, HDAC2, HDAC7,
HERC1, HIRA, HLA-B, HLA-DPA1, HLA-DPB1, HMGA2, HMOX1, HNF1A-AS1, HOOK2, HSBP1, HSF2BP, HSPA1A, HSPA1B, HSPA1L, HSPA4, HTR2A, HTR4, HYKK, IL6, INPP5D, INTS12, IREB2, ITGA1, ITGB8, ITPK1,
JMJD1C, KCNG4, KCNK1, KCNMA1, KLF5, KLHL32, LINC00598, LINC00886, LINC01118, LINC01807, LINC01876, LINC01937, LINC01997, LINC02625, LINC02863, LINC02869, LPO, LRMDA, LYSMD4, MAPT-AS1, MFAP2, MFHAS1, MIA-RAB4B, MICAL3, MIR218-2,
MIR4527HG, MIR99AHG, MKS1, MMP1, MMP14, MMP3, MMP9, MMS22L, MTCL1, MYH7, NCF1, NCF2, NCF4, NFKB1, NIFK-AS1, NNT, NNT-AS1, NOL4L, NOS2, NOS3, NPNT, NRG1, NWD1, OR6F1, PCDH15,
PCDH9, PCM1, PDSS2, PDZD2, PITPNA, PKD2L1, PKN2, PLB1, PLCE1, PLXNA4, POFUT1, PPIEL, PRKCB, PRTN3, PSORS1C1, PTPN22, RAB4B, RAB4B-EGLN2, RAPGEF3, RARB, RBMS3, RERE, RNASEH2A, RNF150, RNF220,
RNF32-DT, RNPEP, RREB1, RSPH6A, RSRC1, SCFD2, SCGB1A1, SCLT1, SEC24C, SERPINA1, SFTPD, SGCD, SGF29, SLC30A10, SLC35F3, SLMAP, SNTG2, SOD3, SPAG16, SPPL2C, STN1, SUZ12P1, SYCP2L, SYN3, SYNPO2L,
TAFA2, TBX1, TBX4, TESK2, TET2, TGFB1, TGFB2, THRA, THSD4, TM9SF4, TMEM219, TMEM254, TNF, TNNT2, TNPO1, TNRC6A, TNS1, TOP2B, TOX2, TP53, TRPV4, TSHZ3, TSPAN14, UBR3, UFD1,
USP24, VGLL4, WAS, WDR20, WIPF1, WTAPP1, ZBTB38, ZDHHC18, ZDHHC20P2, ZFPM2, ZKSCAN1
